Organism: Schizosaccharomyces pombe
Source: PomBase single-locus phenotype annotations

Genes whose perturbation gives this phenotype (1):
- phx1 (DNA-binding transcription factor, stationary phase-specific Phx1): phx1delta (deletion, transcript expression level) PMID:25102102

Phenotype: decreased pyruvate decarboxylase activity during stationary phase
A molecular function phenotype in which the observed rate of pyruvate decarboxylase activity is decreased when the population in which the cell is found is in stationary phase.
Identifier: FYPO:0004899
Synonyms: decreased pyruvate decarboxylase activity in stationary phase; reduced pyruvate decarboxylase activity during stationary phase
Parent terms: is a decreased catalytic activity; is a abnormal pyruvate decarboxylase activity
